protein peptidyl-prolyl isomerization
Nakaseomyces glabratus CBS 138, Gene Ontology annotations

The modification of a protein by cis-trans isomerization of a proline residue.

Identifier: GO:0000413
Synonyms: protein proline isomerization
Parent terms: is a peptidyl-proline modification
Aspect: biological process
Evidence codes: IEA electronic annotation

Genes annotated directly: acts upstream of or within, IEA (7):
- CAGL0H01705g
- CAGL0H04301g
- CAGL0J03520g
- CAGL0M08030g
- CPR1 (peptidylprolyl isomerase CPR1)
- CPR5 (peptidylprolyl isomerase family protein CPR5)
- CPR6 (peptidylprolyl isomerase CPR6)
